Organism: Homo sapiens
Source: miEAA, GO Annotations indirect mature

microRNAs (71):
- hsa-miR-106b-5p
- hsa-miR-1247-3p
- hsa-miR-1303
- hsa-miR-1304-3p
- hsa-miR-1307-3p
- hsa-miR-130a-3p
- hsa-miR-130b-3p
- hsa-miR-17-5p
- hsa-miR-1915-3p
- hsa-miR-20a-5p
- hsa-miR-20b-5p
- hsa-miR-301a-3p
- hsa-miR-301b-3p
- hsa-miR-302a-3p
- hsa-miR-302b-3p
- hsa-miR-302c-3p
- hsa-miR-302d-3p
- hsa-miR-302e
- hsa-miR-3147
- hsa-miR-3666
- hsa-miR-372-3p
- hsa-miR-373-3p
- hsa-miR-377-5p
- hsa-miR-4252
- hsa-miR-4279
- hsa-miR-4284
- hsa-miR-4295
- hsa-miR-4425
- hsa-miR-4438
- hsa-miR-4503
- hsa-miR-450b-3p
- hsa-miR-454-3p
- hsa-miR-4638-5p
- hsa-miR-4720-3p
- hsa-miR-4726-3p
- hsa-miR-4772-3p
- hsa-miR-498-5p
- hsa-miR-5001-3p
- hsa-miR-5089-5p
- hsa-miR-519a-3p
- hsa-miR-519b-3p
- hsa-miR-519c-3p
- hsa-miR-519d-3p
- hsa-miR-520a-3p
- hsa-miR-520b-3p
- hsa-miR-520c-3p
- hsa-miR-520d-3p
- hsa-miR-520e-3p
- hsa-miR-6086
- hsa-miR-619-5p
- hsa-miR-6504-3p
- hsa-miR-6513-5p
- hsa-miR-655-5p
- hsa-miR-6728-5p
- hsa-miR-6736-3p
- hsa-miR-6741-3p
- hsa-miR-6758-5p
- hsa-miR-6764-5p
- hsa-miR-6778-3p
- hsa-miR-6791-3p
- hsa-miR-6792-5p
- hsa-miR-6807-5p
- hsa-miR-6829-3p
- hsa-miR-6836-3p
- hsa-miR-6840-3p
- hsa-miR-6856-5p
- hsa-miR-6887-3p
- hsa-miR-6890-3p
- hsa-miR-7151-3p
- hsa-miR-769-3p
- hsa-miR-93-5p

microRNA set: U4/U6 snRNP (GO:0071001)
